Organism: Homo sapiens
Source: miEAA, NPInter mature

microRNAs (25):
- hsa-miR-367-3p
- hsa-miR-187-3p
- hsa-miR-494-3p
- hsa-miR-371a-3p
- hsa-miR-34c-5p
- hsa-miR-1197
- hsa-miR-5590-3p
- hsa-miR-429
- hsa-miR-96-5p
- hsa-miR-142-3p
- hsa-miR-200a-5p
- hsa-miR-7153-5p
- hsa-miR-214-5p
- hsa-miR-340-5p
- hsa-miR-25-3p
- hsa-miR-154-3p
- hsa-miR-182-3p
- hsa-miR-4644
- hsa-miR-1271-3p
- hsa-miR-200c-3p
- hsa-miR-200b-5p
- hsa-miR-146a-3p
- hsa-miR-141-3p
- hsa-miR-146b-5p
- hsa-miR-299-3p

microRNA set: NONHSAG040319
